Mitogen-activated Protein Kinase Binding (GO:0051019)
Homo sapiens, Enrichr library GO Molecular Function 2026

Set type: genes annotated to a Gene Ontology molecular function
Resource: http://www.geneontology.org/

Genes (27):
- ABL1 (ABL proto-oncogene 1, non-receptor tyrosine kinase)
- ACE (angiotensin I converting enzyme)
- ATF7 (activating transcription factor 7)
- CDK5RAP3 (CDK5 regulatory subunit associated protein 3)
- DIRAS1 (DIRAS family GTPase 1)
- DUSP1 (dual specificity phosphatase 1)
- DUSP10 (dual specificity phosphatase 10)
- DUSP16 (dual specificity phosphatase 16)
- GCH1 (GTP cyclohydrolase 1)
- MAP2K4 (mitogen-activated protein kinase kinase 4)
- MAP2K7 (mitogen-activated protein kinase kinase 7)
- MAPK14 (mitogen-activated protein kinase 14)
- MAPK7 (mitogen-activated protein kinase 7)
- MAPKAPK2 (MAPK activated protein kinase 2)
- MAPKAPK3 (MAPK activated protein kinase 3)
- MAPKAPK5 (MAPK activated protein kinase 5)
- MICAL2 (microtubule associated monooxygenase, calponin and LIM domain containing 2)
- NBR1 (NBR1 autophagy cargo receptor)
- NFATC1 (nuclear factor of activated T cells 1)
- PPM1D (protein phosphatase, Mg2+/Mn2+ dependent 1D)
- PRKG2 (protein kinase cGMP-dependent 2)
- PRMT1 (protein arginine methyltransferase 1)
- PTPRJ (protein tyrosine phosphatase receptor type J)
- RPS6KA1 (ribosomal protein S6 kinase A1)
- SIRT1 (sirtuin 1)
- TNIP1 (TNFAIP3 interacting protein 1)
- TPR (translocated promoter region, nuclear basket protein)
